Organism: Homo sapiens
Source: miEAA, miRTarBase mature

microRNAs (21):
- hsa-miR-124-3p
- hsa-miR-1295b-3p
- hsa-miR-130b-5p
- hsa-miR-192-5p
- hsa-miR-29a-5p
- hsa-miR-324-5p
- hsa-miR-335-3p
- hsa-miR-338-3p
- hsa-miR-3920
- hsa-miR-4726-3p
- hsa-miR-4731-5p
- hsa-miR-4753-3p
- hsa-miR-4768-5p
- hsa-miR-5089-5p
- hsa-miR-5589-5p
- hsa-miR-610
- hsa-miR-619-5p
- hsa-miR-6506-5p
- hsa-miR-665
- hsa-miR-6833-3p
- hsa-miR-7977

microRNA set: HRH1
